FLI1
Homo sapiens, Enrichr library Transcription Factor PPIs

Set type: proteins that physically interact with the named protein or belong to its complex

Genes (21):
ERG, ELK1, SMAD9, UBC, TGFBR2, PRKCD, GRIP1, ETV6, KLF1, PIAS1, PIAS2, SUMO1, RUNX1, SMAD3, UBE2I, BRCA1, FMR1, SRF, LMO2, EWSR1, FMNL1
